regulation of cellular protein metabolic process (GO:0032268)
Caenorhabditis elegans, WormEnrichr library GO Biological Process AutoRIF

Set type: genes linked to the term through PubMed papers that mention both

Genes (72):
elt-2, egl-45, cye-1, dhs-3, unc-13, lin-12, dat-1, gcy-22, nprl-2, clec-160, pcn-1, mthf-1, inx-1, daf-16, rpt-6, dpy-28, wago-4, scd-1, sir-2.1, ifg-1, idhg-1, dlk-1, daf-2, mes-1, nlp-9,
gld-1, skn-1, npr-1, him-6, osm-11, age-1, nhr-8, nlp-18, dop-1, lag-2, glr-1, alkb-8, xpf-1, aak-2, lin-32, nhr-25, lin-3, ceh-18, nlp-14, gcy-5, hlh-30, egl-43, wapl-1, rho-1, anmt-1,
atgl-1, acr-16, ssu-1, pdr-1, mec-4, smo-1, catp-6, glo-3, lig-4, nhr-1, mdt-28, glh-1, sup-26, unc-3, htp-3, nhr-67, djr-1.1, flr-4, rol-6, act-2, gbb-2, ulp-1
